# metachromatic leukodystrophy

Organism: Homo sapiens
Source: Harmonizome dataset DISEASES Text-mining Gene-Disease Association Evidence Scores
Set type: disease
Association: gene-disease associations from automated text-mining of biomedical literature
Measurement: association by text-mining

A sphingolipidosis characterized by the accumulation of sulfatides in cells, especially the myelin producing cells of the nervous system. (Human Disease Ontology, DOID_10581)

Genes (47):
- ARSA (arylsulfatase A)
- ARSH (arylsulfatase family member H)
- ARSD (arylsulfatase D)
- PSAP (prosaposin)
- ARSL (arylsulfatase L)
- ARSB (arylsulfatase B)
- SUMF1 (sulfatase modifying factor 1)
- GALC (galactosylceramidase)
- GAL3ST1 (galactose-3-O-sulfotransferase 1)
- HEXA (hexosaminidase subunit alpha)
- GLB1 (galactosidase beta 1)
- STS (steroid sulfatase)
- MAP9 (microtubule associated protein 9)
- SGSH (N-sulfoglucosamine sulfohydrolase)
- M6PR (mannose-6-phosphate receptor, cation dependent)
- MAL (mal, T cell differentiation protein (MAL blood group))
- IDS (iduronate 2-sulfatase)
- MAN1B1 (mannosidase alpha class 1B member 1)
- SKAP2 (src kinase associated phosphoprotein 2)
- TMLHE (trimethyllysine hydroxylase, epsilon)
- GAA (alpha glucosidase)
- PXT1 (peroxisomal testis enriched protein 1)
- ACP2 (acid phosphatase 2, lysosomal)
- GBA1 (glucosylceramidase beta 1)
- IGF2R (insulin like growth factor 2 receptor)
- SHD (Src homology 2 domain containing transforming protein D)
- SLC17A5 (solute carrier family 17 member 5)
- ENGASE (endo-beta-N-acetylglucosaminidase)
- POU3F4 (POU class 3 homeobox 4)
- CYP4F2 (cytochrome P450 family 4 subfamily F member 2)
- HOXB4 (homeobox B4)
- MBP (myelin basic protein)
- CUTA (cutA divalent cation tolerance homolog)
- HEXB (hexosaminidase subunit beta)
- PAF1 (PAF1 component of Paf1/RNA polymerase II complex)
- GM2A (ganglioside GM2 activator)
- S1PR3 (sphingosine-1-phosphate receptor 3)
- GNS (glucosamine (N-acetyl)-6-sulfatase)
- MAG (myelin associated glycoprotein)
- KIF11 (kinesin family member 11)
- SMPD1 (sphingomyelin phosphodiesterase 1)
- TYROBP (transmembrane immune signaling adaptor TYROBP)
- AGA (aspartylglucosaminidase)
- PSMA7 (proteasome 20S subunit alpha 7)
- SNCB (synuclein beta)
- LMNB1 (lamin B1)
- GALNS (galactosamine (N-acetyl)-6-sulfatase)
